GO term: sensory perception of pain
Species: Xenopus tropicalis
Database: Gene Ontology annotations
Description: The series of events required for an organism to receive a painful stimulus, convert it to a molecular signal, and recognize and characterize the signal. A painful stimulus is any physical or chemical event that has the potential to cause tissue damage (actual or perceived) and activates the nociceptive system.
Identifier: GO:0019233
Parent terms: is a sensory perception
Child terms with annotated genes: detection of mechanical stimulus involved in sensory perception of pain (1)
Aspect: biological process
Evidence codes: IBA biological aspect of ancestor; IEA electronic annotation

Genes annotated directly (2):
- prdm12 (PR domain containing 12): acts upstream of or within, IEA
- slc45a4 (solute carrier family 45 member 4): acts upstream of or within, IEA

Genes annotated directly: involved in, IBA (8):
- oprk1 (opioid receptor kappa 1)
- pdyn (prodynorphin)
- pnoc (prepronociceptin)
- penk (proenkephalin)
- oprl1 (opiate receptor-like 1)
- arrb2 (arrestin beta 2)
- oprm1 (opioid receptor, mu 1)
- nipsnap1 (nipsnap homolog 1)

Further genes annotated to more specific terms (1):
tmem120a
